Organism: Mus musculus
Source: Enrichr library MGI Mammalian Phenotype 2017
Set type: genes associated with a phenotype

Genes (9):
Sftpc, Robo1, Kl, Tgfb3, Hoxa5, Gak, Atp7a, Egfr, Fbn1

Gene set: MP:0010900 abnormal pulmonary interalveolar septum morphology
